GO term: mitochondrion inheritance
Species: Schizosaccharomyces pombe
Database: Gene Ontology annotations
Description: The distribution of mitochondria, including the mitochondrial genome, into daughter cells after mitosis or meiosis, mediated by interactions between mitochondria and the cytoskeleton.
Identifier: GO:0000001
Synonyms: mitochondrial inheritance
Parent terms: is a organelle inheritance; is a mitochondrion distribution
Aspect: biological process
Evidence codes: IEA electronic annotation; IMP mutant phenotype

Genes annotated directly (2):
- dnm1 (dynamin-related GTPase Dnm1): involved in, IMP PMID:19373772
- mdm31 (protein Mdm31): involved in, IEA
